# Loeys-Dietz syndrome 1

Organism: Homo sapiens
Source: Alliance of Genome Resources disease annotations
Evidence codes: IAGP association of genotype and phenotype

A Loeys-Dietz syndrome that has material basis in heterozygous mutation in the TGFBR1 gene on chromosome 9q22.

Associated genes (1):
- TGFBR1 (transforming growth factor beta receptor 1): implicated, IAGP

Identifier: DOID:0070235
Synonyms: AAT5; familial thoracic aortic aneurysm 5; familial throacic aortic aneurysm 5; Furlong syndrome; LDS1; Loeys-Dietz syndrome, type 2A
Parent terms: is a Loeys-Dietz syndrome; is a thoracic aortic aneurysm
